SNRPD2
Homo sapiens, Harmonizome dataset Pathway Commons Protein-Protein Interactions

small nuclear ribonucleoprotein D2 polypeptide 16.5kDa. The protein encoded by this gene belongs to the small nuclear ribonucleoprotein core protein family. It is required for pre-mRNA splicing and small nuclear ribonucleoprotein biogenesis. Multiple transcript variants encoding different isoforms have been found for this gene. [provided by RefSeq, May 2009] (NCBI Entrez Gene Database, 6633)

Link: http://www.ncbi.nlm.nih.gov/gene/6633
Set type: interacting protein
Association: protein-protein associations from low-throughput or high-throughput protein-protein interaction data
Measurement: association by data aggregation

Genes (2131):
A1CF, AAAS, AAK1, AAMP, AAR2, AARD, AARS1, ABCA1, ABCA9, ABCB1, ABCD3, ABCE1, ABCF1, ABLIM1, ABLIM3, ABRA, ABT1, ACACA, ACACB, ACADM, ACAT1, ACIN1, ACLY, ACO2, ACOT8,
ACOT9, ACOX1, ACP1, ACSM3, ACTA2, ACTB, ACTBL2, ACTC1, ACTG1, ACTG2, ACTL6A, ACTN1, ACTN4, ACTR2, ACTR3, ADAMTS20, ADAMTSL4, ADD1, ADD3, ADNP, AFDN, AGBL1, AGK, AGL, AGO1,
AGO2, AGO3, AGO4, AGPAT1, AGRN, AHCY, AHNAK, AHNAK2, AHSA1, AIFM1, AIFM2, AIMP1, AIMP2, AJAP1, AK2, AKAP1, AKAP8, AKAP8L, AKR7A2, ALB, ALDH18A1, ALDH2, ALDH3A2, ALDH9A1, ALDOA,
ALDOC, ALKBH5, ALPK3, ALYREF, AMOTL2, AMPD1, ANK2, ANKFY1, ANKHD1, ANKRD17, ANKRD30B, ANLN, ANP32A, ANP32B, ANXA1, ANXA2, ANXA4, ANXA6, ANXA7, AP2A1, AP2A2, AP2B1, AP2M1, AP2S1, AP3B2,
AP3D1, AP4B1, APEX1, API5, APOB, APOBEC3B, APOE, APRT, AQR, ARCN1, ARF1, ARF4, ARF5, ARFGAP1, ARFGEF2, ARG1, ARHGAP17, ARHGAP21, ARHGEF11, ARHGEF12, ARHGEF2, ARHGEF6, ARID4B, ARID5B, ARL2,
ARPC1A, ARPC2, ARPC3, ARPC4, ARPC5, ARPC5L, ARR3, ARRB1, ARRB2, ASAH1, ASCC2, ASCC3, ASF1A, ASF1B, ASPH, ATAD3A, ATG16L1, ATG3, ATG4B, ATG7, ATIC, ATM, ATP1A2, ATP2A2, ATP5F1A,
ATP5F1B, ATP5F1C, ATP5F1D, ATP5ME, ATP5MG, ATP5PB, ATP5PD, ATP5PO, ATP6V1D, ATP6V1G2, ATXN2L, AUH, AURKA, AURKB, AZGP1, AZI2, AZU1, BAG2, BAG4, BAHCC1, BANF1, BCAP31, BCAS2, BCKDHA, BCL2L2-PABPN1,
BCLAF1, BICRA, BLVRB, BMP2K, BMS1, BOLA2, BPIFC, BPTF, BRD10, BRIX1, BRWD1, BSN, BUB1, BUB3, BUD23, BUD31, BYSL, C18orf32, C19orf53, C1QBP, C4A, C8orf33, C9orf78, CACNA1G, CACYBP,
CAD, CALCOCO2, CALD1, CALM1, CALML5, CALR, CAMK1D, CAMK2D, CAMK2G, CAMKK2, CAMSAP3, CAND1, CANX, CAPN1, CAPNS1, CAPRIN1, CAPZA1, CAPZA2, CAPZB, CARM1, CAT, CAVIN1, CAVIN3, CBFB, CBL,
CBLB, CBR1, CBR3, CBS, CBX3, CCAR1, CCDC12, CCDC124, CCDC86, CCDC88C, CCDC97, CCM2L, CCNT1, CCT2, CCT3, CCT4, CCT5, CCT6A, CCT7, CCT8, CD2AP, CD2BP2, CD59, CDC26, CDC40,
CDC42, CDC42EP1, CDC5L, CDIPT, CDK1, CDK13, CDK2, CDK2AP1, CDK3, CDK4, CDK5RAP2, CDK7, CDKN2AIP, CDSN, CDV3, CELF1, CELF2, CENPF, CENPV, CEP170, CEP55, CFAP410, CFAP91, CFL1, CFL2,
CGGBP1, CHAF1B, CHCHD1, CHCHD3, CHD3, CHD4, CHERP, CHLSN, CHMP2A, CHMP4B, CHTF18, CHTOP, CHUK, CIRBP, CKAP4, CKAP5, CKB, CLEC11A, CLIC1, CLNS1A, CLPB, CLPX, CLSTN1, CLTA, CLTB,
CLTC, CLTCL1, CMAS, CMSS1, CNBP, CNN3, CNOT1, CNOT11, CNOT4, CNP, CNTN5, COA6, COASY, COBLL1, COIL, COL17A1, COL8A1, COLGALT1, COPA, COPB1, COPB2, COPE, COPRS, COPS5, CORO1B,
CORO1C, COXFA4, CPNE1, CPSF1, CPSF2, CPSF3, CPSF6, CPSF7, CPT1A, CRKL, CRLF3, CRNKL1, CROCC, CRTAP, CRYBG1, CSDE1, CSE1L, CSF1, CSMD2, CSN2, CSNK1A1, CSNK1A1L, CSNK2A1, CSNK2B, CSTA,
CSTB, CSTF1, CSTF2, CSTF3, CTBP1, CTCF, CTNNA1, CTNND1, CTPS1, CTR9, CTSA, CTSD, CTSG, CTSH, CTTN, CUL1, CUL2, CUL3, CUL4B, CUL5, CWC15, CWF19L1, CYBA, CYCS, CYP2C8,
CYP2U1, CYP4Z2P, DACT1, DAP3, DAPK3, DARS1, DARS2, DAZAP1, DBN1, DBR1, DBT, DCD, DCUN1D1, DDB1, DDOST, DDR1, DDRGK1, DDX1, DDX17, DDX18, DDX20, DDX21, DDX23, DDX24, DDX27,
DDX28, DDX39B, DDX3X, DDX3Y, DDX42, DDX46, DDX47, DDX5, DDX50, DDX51, DDX54, DDX55, DDX56, DDX6, DECR1, DECR2, DENND3, DENND6B, DGAT2L7P, DGKE, DGKZ, DHCR24, DHRS2, DHX15, DHX16,
DHX30, DHX35, DHX36, DHX38, DHX57, DHX58, DHX8, DHX9, DIAPH1, DIP2B, DIRAS2, DIS3, DKC1, DLAT, DLD, DLST, DMTN, DNAAF4, DNAH1, DNAH8, DNAJA1, DNAJA2, DNAJB1, DNAJB11, DNAJB12,
DNAJB5, DNAJB6, DNAJC10, DNAJC13, DNAJC7, DNAJC8, DNAJC9, DNM2, DNMT1, DOCK7, DOK1, DOK7, DPF2, DPM1, DPY30, DR1, DRAP1, DRG1, DSC1, DSC2, DSG1, DSG4, DSP, DST, DTYMK,
DUS3L, DUSP15, DUT, DYNC1H1, DYNC1I2, DYNC1LI1, DYNC1LI2, DYNLL1, DYNLRB1, E2F4, EAPP, EBNA1BP2, ECD, ECH1, ECPAS, EDC4, EEA1, EED, EEF1A1, EEF1A2, EEF1B2, EEF1D, EEF1E1, EEF1G, EEF2,
EFTUD2, EGFR, EHHADH, EIF2AK2, EIF2AK4, EIF2S1, EIF2S2, EIF2S3, EIF3A, EIF3B, EIF3C, EIF3D, EIF3E, EIF3F, EIF3G, EIF3H, EIF3I, EIF3K, EIF3L, EIF3M, EIF4A1, EIF4A3, EIF4B, EIF4E, EIF4G1,
EIF4G2, EIF4H, EIF5A, EIF5A2, EIF5B, EIF6, ELAVL1, ELFN1, EMD, EMG1, EML4, ENO1, ENO2, EP400, EPB41, EPB41L1, EPB41L2, EPB41L3, EPB41L5, EPC1, EPDR1, EPN1, EPPK1, EPRS1, EPS15,
EPS15L1, ERBIN, ERH, ERI1, ERLIN1, ERP44, ESD, ESF1, ESYT1, ESYT2, ETF1, ETV3, ETV6, EWSR1, EXOSC1, EXOSC10, EXOSC2, EXOSC3, EXOSC4, EXOSC5, EXOSC6, EXOSC9, EZH2, EZR, F7,
FAF2, FAM117B, FAM120A, FAM91A1, FANCM, FAR1, FARP1, FARSB, FASN, FASTKD1, FASTKD2, FAU, FBL, FBXO22, FCF1, FEN1, FER, FERMT3, FGFBP1, FHOD1, FIP1L1, FKBP4, FLCN, FLG2, FLII,
FLNA, FLNB, FLNC, FLOT1, FMR1, FN1, FNIP1, FOSL2, FOXC2, FOXK1, FRMD6, FRMPD4, FSCN1, FTO, FTSJ3, FUBP1, FUBP3, FUS, FXR1, FYTTD1, FZD10, FZR1, G3BP1, G3BP2, GABARAP,
GABARAPL1, GABARAPL2, GABRR1, GAK, GALK1, GANAB, GAPDH, GAR1, GARS1, GART, GCN1, GEMIN2, GEMIN4, GEMIN5, GEMIN6, GEMIN7, GEMIN8, GFAP, GFPT1, GLA, GLRX3, GLUD1, GM2A, GMFB, GMPPA,
GMPS, GNAI3, GNB1L, GNL2, GNL3, GOLGA2, GOLGA7, GOLGB1, GP1BB, GPATCH11, GPATCH4, GPC4, GPC6, GPI, GPKOW, GPR158, GPRC5A, GRB2, GRB7, GRPEL1, GRSF1, GRWD1, GSK3A, GSK3B, GSN,
GSTK1, GSTM1, GSTM3, GSTP1, GTF2B, GTF2E1, GTF2E2, GTF2I, GTF3C1, GTF3C2, GTF3C3, GTF3C4, GTF3C5, GTPBP1, GTPBP10, GTPBP4, GUCY2F, GUF1, GVINP1, GYG1, GYS1, H1-0, H1-1, H1-10, H1-2,
H1-3, H1-4, H1-5, H2AC19, H2AC21, H2AC4, H2AX, H2AZ1, H2AZ2, H2BC13, H2BC14, H2BC17, H2BC21, H2BC7, H2BC9, H3-3A, H3-4, H3C2, H4C6, HACD3, HADHA, HADHB, HARS1, HARS2, HAT1,
HAX1, HBA2, HBE1, HBG1, HBG2, HBZ, HCFC2, HDAC1, HDAC2, HDAC6, HDLBP, HEATR1, HEBP1, HEXIM1, HEXIM2, HIP1, HIP1R, HIRA, HK1, HK2, HKDC1, HLA-B, HMGA1, HMGB1, HMGB2,
HMGB3, HNF4A, HNRNPA0, HNRNPA1, HNRNPA2B1, HNRNPA3, HNRNPAB, HNRNPC, HNRNPCL1, HNRNPD, HNRNPDL, HNRNPF, HNRNPH1, HNRNPH2, HNRNPH3, HNRNPK, HNRNPL, HNRNPLL, HNRNPM, HNRNPR, HNRNPU, HNRNPUL1, HNRNPUL2, HOMER1, HOMER3,
HOXA10, HOXB5, HP1BP3, HPRT1, HPSE, HRNR, HS2ST1, HSD17B10, HSD17B4, HSDL2, HSP90AA1, HSP90AA2P, HSP90AB1, HSP90B1, HSPA1B, HSPA1L, HSPA4, HSPA4L, HSPA5, HSPA6, HSPA7, HSPA8, HSPA9, HSPB1, HSPD1,
HSPE1, HSPH1, HTATSF1, HTRA1, HYOU1, IARS1, IDS, IFI16, IFIT1, IFIT1B, IFIT2, IFIT3, IGF2BP1, IGF2BP2, IGF2BP3, IGF2R, IGHG1, IGHG2, IGHM, IGKV1-5, IK, IKBKE, IL16, IL1B, IL7R,
ILF2, ILF3, IMMT, IMP3, IMPDH2, INPPL1, INSM1, IPO5, IPO7, IPO8, IQGAP1, IQGAP2, IRGQ, ISG20L2, IST1, ISY1, ITGA4, ITGA5, ITGAL, ITGB4, ITPR3, ITSN2, JAK1, JUN, JUP,
KALRN, KANK2, KARS1, KAT5, KBTBD6, KCNAB1, KCNAB2, KCNG3, KCNH2, KCTD12, KEAP1, KHDRBS1, KHSRP, KIAA0319, KIDINS220, KIF12, KIF20B, KIF2A, KIF2C, KIFC1, KLB, KLF10, KMT2A, KPNA1, KPNA2,
KPNA6, KPNB1, KRT1, KRT10, KRT13, KRT14, KRT15, KRT16, KRT17, KRT18, KRT19, KRT2, KRT24, KRT3, KRT31, KRT33B, KRT35, KRT4, KRT5, KRT6A, KRT6B, KRT6C, KRT7, KRT71, KRT73,
KRT75, KRT76, KRT77, KRT78, KRT8, KRT80, KRT82, KRT85, KRT9, KTN1, KYAT3, LAD1, LAMA5, LAMB2, LANCL1, LARP1, LARP1B, LARP4, LARP4B, LARP7, LARS1, LBR, LBX2, LCN12, LDHA,
LDHB, LEO1, LETM2, LGALS1, LGALS3BP, LGALS7B, LGMN, LIG3, LIMA1, LIMS1, LIN7A, LIN7C, LLGL1, LMNA, LMNB1, LMO7, LONP1, LOX, LRCH2, LRP11, LRP1B, LRPPRC, LRRC15, LRRC47, LRRC59,
LRRFIP2, LSG1, LSM1, LSM10, LSM11, LSM12, LSM14A, LSM14B, LSM2, LSM3, LSM4, LSM6, LSM7, LUC7L, LUC7L2, LUC7L3, LUZP1, LYAR, LYPLA1, LYPLA2, LYZ, MACF1, MACROD1, MACROH2A1, MAGEB10,
MAGED1, MAGI1, MAGOH, MAGT1, MAP1A, MAP1B, MAP1S, MAP3K1, MAP3K11, MAP3K14, MAP3K5, MAP3K7, MAP4, MAP4K4, MAP7D1, MAPK1, MAPK14, MAPK8, MAPRE1, MARCKS, MARCKSL1, MARK1, MARK2, MARK3, MARK4,
MARS1, MAST4, MATN4, MATR3, MAX, MBNL1, MCCC1, MCCC2, MCF2L2, MCM2, MCM3, MCM4, MCM5, MCM7, MCTP2, MDH2, MDN1, ME2, MED1, MED12L, MELK, MEMO1, MEPCE, MET, METTL1,
METTL18, MFHAS1, MGME1, MIB1, MICU1, MICU2, MIDEAS, MIF, MLEC, MLF2, MNDA, MOB1A, MOGS, MOV10, MPDZ, MPG, MPHOSPH10, MPO, MPP2, MPRIP, MRE11, MRGBP, MRM1, MRPL11, MRPL12,
MRPL14, MRPL15, MRPL16, MRPL18, MRPL19, MRPL40, MRPL41, MRPL43, MRPL48, MRPL9, MRPS11, MRPS12, MRPS14, MRPS15, MRPS16, MRPS17, MRPS18B, MRPS18C, MRPS2, MRPS23, MRPS26, MRPS27, MRPS28, MRPS31, MRPS34,
MRPS35, MRPS7, MRPS9, MRTFA, MRTO4, MSH2, MSH3, MSH6, MTDH, MTFMT, MTHFD1, MTHFD1L, MTPN, MTREX, MTRF1, MUC3A, MUC5AC, MVP, MYBBP1A, MYC, MYCBP, MYH10, MYH14, MYH9, MYL12A,
MYL6, MYO18A, MYO1A, MYO1B, MYO1C, MYO1D, MYO3B, MYO6, MYOCD, NAA10, NAA15, NAA38, NACA, NAIP, NAP1L1, NAP1L4, NAPA, NARS1, NARS2, NAT10, NAV3, NBR1, NCAPD3, NCBP1, NCDN,
NCOA7, NCOR1, NCOR2, NCSTN, NDUFA2, NDUFS1, NDUFS3, NEDD4, NEK9, NELFA, NELFB, NELFCD, NELFE, NEXN, NF2, NFATC2IP, NFIL3, NFKB1, NHP2, NIF3L1, NIP7, NIPSNAP1, NIPSNAP2, NKRF, NKTR,
NME1, NME2, NMT1, NOA1, NOB1, NOC2L, NOC3L, NOC4L, NOLC1, NOM1, NOMO2, NONO, NOP10, NOP14, NOP16, NOP2, NOP53, NOP56, NOP58, NOP9, NPC1L1, NPLOC4, NPM1, NPR1, NPTX2,
NQO1, NQO2, NRDC, NRF1, NRG1, NSMAF, NSRP1, NSUN2, NTPCR, NUAK1, NUCLEOLIN, NUDC, NUDT1, NUDT16, NUDT16L1, NUDT21, NUFIP1, NUFIP2, NUMA1, NUP107, NUP133, NUP153, NUP155, NUP160, NUP188,
NUP205, NUP210, NUP214, NUP35, NUP37, NUP42, NUP43, NUP50, NUP54, NUP58, NUP62, NUP85, NUP88, NUP93, NUP98, NUSAP1, NXF1, OBSCN, ONECUT1, OPHN1, OS9, OTUD4, P3H1, P4HA2, P4HB,
PABPC1, PABPC3, PABPC4, PABPN1, PACS1, PADI2, PAFAH1B1, PAFAH1B3, PAICS, PAIP2, PAK5, PALD1, PALS1, PAN2, PARD3, PARN, PARP1, PATJ, PATL1, PAWR, PAXBP1, PBXIP1, PC, PCBD1, PCBP1,
PCBP2, PCCA, PCCB, PCM1, PCMT1, PDCD10, PDCD6, PDCD6IP, PDCD7, PDE4D, PDF, PDHA1, PDHA2, PDHB, PDIA3, PDIA4, PDIA6, PDLIM4, PDLIM7, PDPK1, PDS5B, PDXK, PEBP1, PECR, PEG10,
PEG3, PES1, PFDN2, PFKFB3, PFKL, PFKP, PFN1, PFN2, PGAM2, PGAM5, PGD, PGK1, PHB1, PHB2, PHF20, PHF3, PHF5A, PHF6, PHGDH, PHKA2, PI4KA, PICALM, PIGK, PIK3C2A, PIK3R2,
PIM1, PIN1, PINX1, PIP, PIP4K2A, PITX2, PKM, PKN1, PKN2, PKP1, PKP3, PLA2G4A, PLCD3, PLEC, PLEKHH1, PLK1, PLOD1, PLOD2, PLOD3, PLRG1, PLS3, PML, PMVK, PNKP, PNN,
PNO1, PNP, PNPLA6, POF1B, POFUT2, POLD1, POLD2, POLD3, POLDIP3, POLG, POLR1A, POLR1B, POLR1C, POLR1F, POLR1G, POLR2A, POLR2B, POLR2C, POLR2D, POLR2E, POLR2H, POLR2I, POLR3A, POLR3B, POLR3C,
POLR3D, POLR3E, POLR3F, POLRMT, POM121, POP1, POP4, POP5, POTEKP, POU2F1, PPA1, PPA2, PPIA, PPID, PPIE, PPIG, PPIH, PPIL1, PPIL4, PPIP5K2, PPL, PPM1A, PPM1B, PPP1CA, PPP1CB,
PPP1CC, PPP1R10, PPP1R12A, PPP1R9B, PPP2CA, PPP2R1A, PPP2R2B, PPP2R3B, PPP3CA, PPP3CB, PPP6R3, PPT1, PRDX1, PRDX2, PRDX3, PRDX4, PRDX6, PREX2, PRG4, PRH2, PRKAA1, PRKAA2, PRKAB1, PRKAB2, PRKACA,
PRKAG1, PRKAG2, PRKAR1B, PRKCA, PRKCD, PRKCI, PRKCSH, PRKCZ, PRKDC, PRMT1, PRMT5, PRP4K, PRPF19, PRPF3, PRPF31, PRPF38B, PRPF39, PRPF4, PRPF6, PRPF8, PRPH, PRR11, PRRC2A, PRRC2C, PSIP1,
PSMA1, PSMA2, PSMA3, PSMA4, PSMA6, PSMA7, PSMB1, PSMB2, PSMB4, PSMB5, PSMB6, PSMC1, PSMC2, PSMC3, PSMC4, PSMC5, PSMC6, PSMD1, PSMD11, PSMD12, PSMD13, PSMD2, PSMD3, PSMD4, PSMD9,
PSME3, PSPC1, PTBP1, PTBP3, PTCD3, PTGES3, PTK2B, PTPN11, PTPN23, PTRH2, PTS, PUF60, PUM1, PUM3, PURA, PUS1, PUS7, PUS7L, PWP1, PYCR1, PYCR3, PYGL, QARS, QKI, QPCT,
QPCTL, RAB10, RAB11FIP5, RAB15, RAB1A, RAB33B, RAB35, RAB39A, RAB3GAP2, RAB7A, RAC1, RAC2, RACGAP1, RACK1, RAD50, RAE1, RAG1, RAI14, RALGAPA1, RALY, RAMAC, RAN, RANBP1, RANBP2, RANBP6,
RANGAP1, RAP1B, RAP2B, RARS1, RARS2, RASAL3, RAVER1, RBBP4, RBBP6, RBBP7, RBFA, RBFOX2, RBM10, RBM12, RBM14, RBM15, RBM17, RBM19, RBM22, RBM26, RBM27, RBM28, RBM3, RBM34, RBM39,
RBM4, RBM42, RBM4B, RBMS1, RBMX, RBMXL2, RCBTB1, RCC1, RCC2, RCN1, RCN2, RDX, RECQL, REPIN1, RFC1, RFC2, RFC3, RFC4, RFC5, RFX7, RIMS2, RNASE3, RNF2, RNMT, RO60,
RPA1, RPA2, RPA3, RPF2, RPL10, RPL10A, RPL10L, RPL11, RPL12, RPL13, RPL13A, RPL14, RPL15, RPL17, RPL18, RPL18A, RPL19, RPL21, RPL22, RPL23, RPL23A, RPL24, RPL26, RPL26L1, RPL27,
RPL27A, RPL28, RPL3, RPL30, RPL31, RPL32, RPL34, RPL35, RPL35A, RPL36, RPL36A, RPL37, RPL37A, RPL38, RPL4, RPL5, RPL6, RPL7, RPL7A, RPL7L1, RPL8, RPLP0, RPLP1, RPLP2, RPN1,
RPN2, RPP30, RPP38, RPRD2, RPS10, RPS10P5, RPS11, RPS12, RPS13, RPS14, RPS15, RPS15A, RPS16, RPS17, RPS18, RPS19, RPS19BP1, RPS2, RPS20, RPS21, RPS23, RPS24, RPS25, RPS26, RPS27,
RPS27L, RPS28, RPS29, RPS3, RPS3A, RPS4X, RPS4Y1, RPS4Y2, RPS5, RPS6, RPS6KA1, RPS6KA3, RPS6KA4, RPS6KA6, RPS7, RPS8, RPS9, RPSA, RPTN, RRBP1, RRM1, RRP1, RRP12, RRP1B, RRP9,
RRS1, RSL1D1, RSRC1, RTCA, RTCB, RTRAF, RUNX1, RUNX2, RUVBL1, RUVBL2, RXRB, S100A10, S100A11, S100A16, S100A6, S100A7, S100A8, S100A9, SAAL1, SACK1H, SACS, SAFB2, SAG, SAMD9L, SAMHD1,
SAP18, SAR1B, SARS1, SART1, SART3, SATB1, SBNO2, SCAF11, SCAF4, SCAP, SCIN, SCRIB, SCYL2, SDAD1, SDC3, SDCBP, SDF4, SDHA, SDHB, SEC11C, SEC13, SEC16A, SEC23A, SEC23B, SEC24A,
SEC24B, SEC24C, SEC31A, SEC31B, SEH1L, SEPTIN2, SEPTIN7, SEPTIN9, SERBP1, SERPINB12, SERPINB13, SERPINB2, SERPINB3, SERPINB4, SERPINH1, SET, SETX, SF1, SF3A1, SF3A2, SF3A3, SF3B1, SF3B2, SF3B3, SF3B4,
SF3B5, SFN, SFPQ, SGO2, SGPL1, SH3RF1, SHANK2, SHC1, SHE, SHMT2, SIK2, SIK3, SIPA1L3, SKIC8, SLC1A3, SLC25A1, SLC25A10, SLC25A13, SLC25A22, SLC25A3, SLC25A4, SLC25A5, SLC25A6, SLC27A2, SLC2A1,
SLC3A2, SLIRP, SLK, SLTM, SLX9, SMARCA4, SMARCA5, SMARCAL1, SMARCB1, SMARCC1, SMARCC2, SMC1A, SMC2, SMC4, SMC6, SMCHD1, SMN2, SMNDC1, SMTN, SMU1, SMURF1, SMURF2, SMYD4, SND1, SNRNP200,
SNRNP25, SNRNP27, SNRNP35, SNRNP40, SNRNP70, SNRPA, SNRPA1, SNRPB, SNRPB2, SNRPC, SNRPD1, SNRPD3, SNRPE, SNRPF, SNRPG, SNRPN, SNU13, SNW1, SNX19, SNX3, SOS1, SOX15, SPATA31H1, SPATS2L, SPECC1,
SPECC1L, SPIN1, SPIN3, SPINDOC, SPR, SPTAN1, SPTBN1, SQOR, SQSTM1, SREK1, SRI, SRM, SRP14, SRP9, SRPK1, SRPK2, SRPRA, SRPRB, SRRM1, SRRM2, SRRT, SRSF1, SRSF10, SRSF11, SRSF2,
SRSF3, SRSF4, SRSF5, SRSF6, SRSF7, SRSF9, SSB, SSBP1, SSR4, SSRP1, ST6GALNAC6, STAT1, STAT5B, STAU1, STBD1, STIP1, STK10, STK3, STK33, STK38, STK4, STMN1, STOM, STON2, STRAP,
STRBP, STXBP2, STXBP3, SUB1, SUCLA2, SUCLG1, SUCLG2, SUMO2, SUPT16H, SUPT4H1, SUPT5H, SUPV3L1, SURF4, SUZ12, SVIL, SYF2, SYK, SYMPK, SYNCRIP, SYNE1, SYNPO, TAB1, TAF15, TAF2, TAGLN2,
TANK, TAOK2, TARDBP, TARS1, TARS2, TBC1D15, TBC1D2B, TBK1, TBKBP1, TBL2, TCERG1, TCOF1, TCP1, TDG, TDRD5, TECR, TEFM, TENM2, TENM3, TEX10, TEX2, TF, TFAM, TFAP2A, TFB2M,
TFG, TFIP11, TFPI, TGM1, TGM3, TGS1, THBS1, THOC2, THOC6, THRAP3, THUMPD1, TIA1, TIAL1, TIMM50, TJP1, TJP2, TMC1, TMED10, TMED2, TMED9, TMEM109, TMEM131L, TMEM160, TMEM214, TMOD3,
TMPO, TMPRSS11A, TNFRSF18, TNIK, TNK1, TNK2, TNPO1, TNR, TNRC6A, TNRC6B, TNS2, TOE1, TOMM34, TOP1, TOP2A, TOX4, TP53, TP53BP1, TP53BP2, TPH1, TPI1, TPM1, TPM2, TPP1, TPR,
TRA2A, TRA2B, TRABD2A, TRAK1, TRAP1, TRAPPC10, TRAPPC14, TRAPPC3, TRAPPC9, TRIM21, TRIM25, TRIM28, TRIM29, TRIM45, TRMT112, TRMT2A, TRMT6, TRMT61A, TRPM1, TRPV4, TRRAP, TSLIG2, TSLIG3A, TSLIG3B, TSN,
TSR1, TSR2, TSSC4, TTBK2, TTC27, TTC33, TTC9C, TTLL12, TTN, TUBA1A, TUBA1B, TUBA1C, TUBA3C, TUBA4A, TUBA8, TUBB, TUBB1, TUBB2A, TUBB3, TUBB4A, TUBB4B, TUBB6, TUFM, TUT4, TXN,
TYMS, U2AF1, U2AF2, U2SURP, UACA, UBA1, UBA5, UBA52, UBAP2L, UBB, UBC, UBE2M, UBE2NL, UBL4A, UBL5, UBR4, UBR5, UBTF, UCK2, UFL1, UGDH, UHRF1, ULK3, UNC80, UPF1,
UQCRFS1, URB1, USP10, USP36, USP39, USP48, USP7, UTP14A, UTP18, UTP23, UTP3, UTRN, VAMP8, VAPA, VARS1, VARS2, VASP, VAV2, VAV3, VCAM1, VCL, VCP, VDAC1, VDAC2, VIM,
VPS35, VSIG8, VTA1, VTN, WBP2, WDFY3, WDR1, WDR11, WDR26, WDR36, WDR43, WDR45B, WDR5, WDR6, WDR62, WDR77, WEE1, WIPF1, WRAP53, WWOX, XAB2, XKRX, XPO1, XPO5, XPOT,
XRCC1, XRCC5, XRCC6, XRN2, XYLT1, YAE1, YAF2, YARS1, YARS2, YBEY, YBX1, YBX3, YES1, YTHDC2, YTHDF1, YTHDF2, YTHDF3, YWHAB, YWHAE, YWHAG, YWHAH, YWHAQ, YWHAZ, ZBTB18, ZBTB40,
ZC3H11A, ZC3H14, ZC3H15, ZC3H18, ZC3H4, ZC3H7B, ZC3HAV1, ZC3HAV1L, ZCCHC10, ZCCHC3, ZCCHC8, ZFHX3, ZFP91, ZFR, ZNF106, ZNF326, ZNF354B, ZNF510, ZNF541, ZNF586, ZNF638, ZNF703, ZNF740, ZNF787, ZNHIT2,
ZNHIT3, ZNHIT6, ZRANB2, ZRSR2, ZYX, ZZEF1
